Kinase: CAMLCK (myosin light chain kinase 3)
Species: Homo sapiens
Database: KEA3, The Kinase Library library
Content: substrates predicted from peptide-array kinase motifs

Predicted substrates (823):
SLC12A5, PLPP7, SP110, KIF4A, TRPV1, CDC25A, KIF13B, KMT2C, PAWR, RARA, SLC14A2, SRCAP, UHRF1, SRRM1, KDM1A, TMEM163, TRAK1, EMSY, BTK, IQGAP2, ESR1, MAP3K1, TBC1D10B, PRKD2, PATJ,
TRIM3, ZC3H11B, EIF4B, POU3F2, NHS, RCSD1, NCF1, PRR36, GLI3, CBARP, LIN9, DSP, P3H3, DCAF10, BRSK2, IRS1, GRIN1, PITPNM2, PPP1R1A, ARHGAP23, SIK3, PRICKLE3, LEMD2, CLK3, RSBN1,
SLC9A3, HIVEP1, ABI3, PLCL2, WT1, ZNF512B, GTSE1, PPP1R1C, EXOC3L4, MARCHF7, YWHAB, CHERP, RASGRP2, BRWD3, EP400, TENT2, CGB3, GP1BA, DEPTOR, CCDC80, ROCK2, ABLIM1, TGM2, CLN3, HUWE1,
STK24, GUCA1B, CLIC6, ARFGAP1, RHBDF2, EXPH5, PHC3, POM121C, EVL, KSR1, DGAT1, SON, ALPK3, SRRM2, RACGAP1, SACK1G, WNK4, BRPF1, CGNL1, SRMS, MSX1, KLC2, PRPF40A, TRIM32, JMJD6,
DENND5B, ASH1L, PPHLN1, SSTR5, AHNAK, KCNK3, PLXDC2, GAS2L1, CASKIN2, KCNK2, NFATC2, THRAP3, KAT6A, RND3, PKLR, RBM15, CTNNB1, NFATC4, CRACDL, MATR3, GPR161, IER2, STK11, DOCK2, FRY,
RPL34, SPIRE1, FAM53C, NIN, SUN2, PELI1, NUMA1, CASKIN1, JMY, TRA2A, TSC22D2, GYS1, TFEB, KCNA1, PIGX, MYO10, DRD4, PLEKHA3, SENP2, MPIG6B, RYR2, TWIST1, FLNA, NHSL3, MRM2,
USP34, PYGM, KMT2A, LRP6, ATOSB, CDK16, RPL28, KCNK13, LTF, PHF2, CDCA2, BAZ1B, PCM1, MAP2, SETD1A, CHN2, CHKB, MINK1, PLCL1, HMBOX1, ANKRD27, DLG5, XAF1, RIMS1, KSR2,
HSP90AB1, PNN, CDK13, CCM2L, SH2B3, GRID2IP, LRPAP1, KCNJ16, UBE2J1, PPFIBP1, CEP170, CCR7, DUOX1, DTL, MAP3K7, NCBP1, MYO9B, GPATCH8, GABRB1, MAP3K2, PI4KB, PLD1, ESR2, PDZD2, SNPH,
ADRB1, APOBEC3B, SECISBP2L, MVD, SBSPON, BNIP3, PIANP, SKI, CDKN1B, MITF, SRSF2, ATL2, PITPNM1, VTN, PANK2, SRSF12, SNX12, PLEC, IRS2, MALT1, MICAL3, GCOM1, HEXIM1, NBEAL2, RIF1,
PFKFB2, KIAA1217, PDE3A, CD163L1, CAD, CDK18, RPTOR, AURKB, MAST1, OBSCN, ARHGAP28, SRCIN1, WWC3, AEBP2, DAPK3, SUN1, BORCS6, ADRA1D, SNRK, MARK1, TSPYL2, RIMS2, SYNC, PPP1R12C, DISP2,
NET1, FKBP15, LRCH3, PKD2, ETV5, RALGAPA2, ARHGAP21, CAMKK1, PABIR2, CCDC120, SCAF1, CIT, PPP1R13L, IL2RA, SH3PXD2A, PPP1R1B, KCNAB2, SYMPK, FOXP1, PPP1R10, CDC25B, INAVA, FOXP2, KIF14, PHRF1,
EPS8L1, FRYL, RASSF1, IRAG2, RBM15B, GPR15, RBL2, LAMTOR4, PRRC2A, KIF23, ZNF106, PLEKHG2, SNX1, PRDM1, TBX21, RASSF4, MEPCE, DMXL1, EPSTI1, CDKN1A, WNK1, PAK4, MYO18A, SRSF10, KLC3,
MAP7D1, KCNAB1, RECQL4, RNF19A, RSF1, SLC43A2, ETV1, PTPN12, MYH15, BOD1L1, SRGAP3, ZFP91, ZC3HAV1, PTPDC1, RBM8A, NIBAN1, SRGAP1, NCOR1, LRRC41, TDRP, PLPP6, PLIN1, TEX2, REM1, BDP1,
LIPE, ABLIM3, ARHGAP11A, CYS1, VANGL1, UBE2O, SIAH1, ALKBH5, MAGED2, LIMCH1, STAR, PPP1R12B, ARCN1, REM2, SGPP1, MCTP2, ACTL8, REXO1, FAM110A, RPS6, ARHGEF17, RARG, RGS18, ATF1, PHACTR2,
GDPD5, PROB1, GRN, FAM47A, INF2, MAP4K1, ARHGAP35, TAL1, RPRD2, GNA12, LMO7, PTPN14, PPP2R5D, COL16A1, DGUOK, TFE3, SUCO, EIF3A, IRF2BPL, CENPC, PLK1, PABIR1, SPEG, SETMAR, KCNK9,
FRMD4B, TACSTD2, MAST2, CLASP1, SACK1E, KIF2C, CEP128, OFD1, MAP4K4, POLR2M, SORBS2, YTHDC1, NGEF, KNL1, NEK4, NAB1, NCAPH, NEO1, ELF3, SNX11, AKAP12, MICALL1, PRKDC, LURAP1, WRNIP1,
CAAP1, MAP3K11, MARK3, TUSC2, HIPK2, POMZP3, GABRB2, STRADA, CRYBG1, TERF2IP, KCTD15, PRR14L, ADRB2, RBM5, PRRT3, POM121, MACF1, ATR, RAP1GAP, PALM2AKAP2, USP40, IL1A, GAB3, BAHD1, GTF3C1,
PHLDB1, ZBTB44, TPGS1, TTN, STARD13, LAG3, TMEM217, GATA3, EPB41L4B, PRKCA, HSPB6, CACNA1C, RNF223, YJU2B, IMMT, GLI2, CENPF, GRWD1, TAGAP, SCAP, PIGB, RNF157, LRRFIP2, PIK3C2B, MYO1F,
PKD1, ALS2, PHF3, SASH1, PREX1, ZFR, PPP1R11, SYNE2, HEXD, SLK, EVI5, CDC42EP1, CABLES1, DDX20, KIAA1671, MARK4, DENND4C, TMEM131, BAIAP2L2, SLA2, MLXIPL, DGKZ, CCDC9, USP13, SAV1,
SAPCD2, KLC4, ADGRG7, CDR2L, DYNC1LI1, CENPA, GPSM2, CTDSPL2, SSH2, MYOM3, TH, GFPT1, BIVM, ZSWIM8, SLC6A15, RUNDC3A, PHF20, MS4A1, SSH1, MEF2D, DIDO1, HBP1, MKI67, PRM2, UBE3A,
NLGN2, LMNA, HERC1, BOK, RASIP1, LYAR, ERBB2, ZNF212, ATRX, RNF31, ARHGAP20, HEATR3, KLF5, ANKRD33B, PPP1R8, TNIK, GON4L, CNOT12, GAB2, CGB8, RASAL2, SP100, CTR9, ZC3H13, GFAP,
DENND2C, MYOM1, PLIN5, PLEKHG3, PHC2, PRDX2, WDR62, WBP1, NAV1, PIMREG, ITPR1, ARHGAP31, MAST4, CASP9, FLNC, MYO3A, DVL2, TMEM100, HNRNPU, CLDN5, PDE4D, RGCC, APOBEC3G, PYGL, CDK12,
NUDC, UBR5, SOX9, TAF15, CLK4, AURKA, NUP133, ARHGEF12, SIPA1L1, MPHOSPH8, TBC1D5, POLR1E, ARID4B, DMAP1, ATP11C, RABEP1, CDK17, SEPTIN1, SNX3, WDR81, DPYSL2, SRC, SALL3, PKP3, SLX9,
SLC8B1, MTSS1, CREBZF, PLEKHG1, CDK14, SPEN, ALYREF, ARHGEF11, ACIN1, MAPKAP1, MORC3, SMCHD1, TNNI3, BRWD1, ARHGAP9, ZCCHC17, DESI1, FOXP4, MCOLN1, TTC7A, MTMR10, CARD11, GNA13, VASP, PHF24,
MPZ, ANKRD34A, ARFGEF2, VPS35, NIFK, CAMSAP2, ZFYVE19, EOMES, PDE10A, CROCC, ING5, BAG6, SCARF1, RIPOR2, AICDA, KCNN3, TPH2, PPP1R12A, ZNF185, SCLT1, TPH1, IRAG1, ASPM, MIDEAS, PLEKHA6,
SETD2, RPL15, ATP1A1, PRKD3, RASGRF1, CDC27, GPATCH2, CDCA7, CHORDC1, POLR3C, FXYD1, HLCS, MYOF, PCNT, EIF2S1, PRKD1, KMT2B, MYD88, LYL1, MLPH, CFTR, ZNF318, IRF2BP2, INTS1, ORAI1,
DMXL2, SGIP1, SETX, KCNQ1, NCOA6, TP53BP1, GIT2, STARD8, EIF4G1, DHX9, GATA4, PYGO2, MEX3C, HPS5, AGAP2, ZNF609, RUFY1, MTUS1, P4HA1, ANKRD34B, PPM1H, LIMK2, CARMIL2, GLI1, CHEK1,
CHD1, FBXO41, ULK1, BRCA1, KIF2A, NCOR2, UBA1, ARHGEF5, GRK7, LRRFIP1, BEGAIN, SYN1, CCDC88A, CGB5, LIMK1, USP6NL, PFKFB3, TRA2B, CLDN23, SOS1, SOWAHA, DENND2A, CHD2, PPIP5K2, EHBP1L1,
KDM3B, SNX2, ARHGAP17, AQP2, CCDC88B, HASPIN, EPS8L2, ATXN1, PDE7B, ATF7, PCNX1, PRPF38B, ZNF337, NUP93, IGF2R, DAPK2, INCENP, PLEKHA5, MEX3D, TRPC3, ARHGAP39, DOT1L, SART1, THOC5, DSN1,
DDX17, ARHGEF26, ARHGEF19, GTF2I, EML3, PYGB, SRF, SIK2, SACK1H, RAPGEF2, RASAL3, ZFC3H1, EMD, RAPGEF6, KCNN2, TRPC6, EI24, ERF, OSBPL5, RIPK1, MYO1E, PIP5K1C, TOR4A, STK11IP, SIPA1L3,
BRD2, ARID4A, PRKAR2B, CRACR2B, PHETA1, KCTD8, FHOD3, ZC3H11A, DLC1, BCLAF3, PATL1, ATG2A, RGS3, RAPGEF1, CCAR2, RFFL, SHANK2, DOCK7, GFPT2, TRPS1, CDC42BPA, BAHCC1, PML, THEMIS2, PLCG2,
DDA1, AURKC, LARP1, RIMS3, RRAD, RNF111, AKAP17A, ZNF518A, ULK2, ZFP36L1, TJP3, NELFA, TBC1D30, GABRB3, KCNJ2, DEPDC5, HSD17B11, GPR174, NUFIP2, DENND6A, KCTD5, GAS7, TTC39B, TBX15, PLXNB1,
PBRM1, PARD3, TMEM40, CUX1, MYLK2, ZNF687, RTN4, YWHAG, ATF7-NPFF, GOLGA3, TPR, KCNH2, LLGL2, CRYBG3, PRKAG2, SPN, S1PR1, PHACTR4, LYST, FRMPD3, PDE3B, WDR4, TNS1
